pyrroline-5-carboxylate reductase activity
Xenopus tropicalis, Gene Ontology annotations

Catalysis of the reaction: L-proline + NADP+ = 1-pyrroline-5-carboxylate + NADPH + H+.

Identifier: GO:0004735
Parent terms: is a oxidoreductase activity, acting on the CH-NH group of donors, NAD or NADP as acceptor
Aspect: molecular function
Evidence codes: IBA biological aspect of ancestor; IEA electronic annotation

Genes annotated directly (3):
- pycr3 (pyrroline-5-carboxylate reductase 3): enables, IEA; IBA
- pycr1 (pyrroline-5-carboxylate reductase family, member 1): enables, IEA; IBA
- noxred1 (NADP-dependent oxidoreductase domain containing 1): enables, IBA
